# immunodeficiency 23

Organism: Rattus norvegicus
Source: Alliance of Genome Resources disease annotations
Evidence codes: IEA electronic annotation

A combined T cell and B cells immunodeficiency characterized by marked atopy and autoimmunity caused by increased T(H)2 and T(H)17 cytokine production by CD4(+) T cells, T-cell lymphopenia, reduced memory B-cell numbers, recurrent respiratory and skin infections beginning in early childhood, increased serum IgE, and variable developmental delay or intellectual impairment that has material basis in homozygous or compound heterozygous mutation in the PGM3 gene on chromosome 6q14.1.

Associated genes (1):
- Pgm3 (phosphoglucomutase 3): implicated via orthology, IEA based on PGM3 (Hsa)

Identifier: DOID:0111953
Synonyms: CID due to PGM3 deficiency; combined immunodeficiency due to PGM3 deficiency; IMD23; Immunodeficiency-Vasculitis-Myoclonus Syndrome; immunodeficiency with hyper IgE and cognitive impairment; IVMS
Parent terms: is a autosomal recessive disease; is a combined T cell and B cell immunodeficiency
